phosphatidyl-N-methylethanolamine N-methyltransferase activity
Gallus gallus, Gene Ontology annotations

Catalysis of the reaction: S-adenosyl-L-methionine + phosphatidyl-N-methylethanolamine = S-adenosyl-L-homocysteine + phosphatidyl-N-dimethylethanolamine. Also catalyzes the transfer of a further methylgroup, producing phosphatidylcholine.

Identifier: GO:0000773
Synonyms: PLMT
Parent terms: is a N-methyltransferase activity; is a S-adenosylmethionine-dependent methyltransferase activity
Aspect: molecular function
Evidence codes: IBA biological aspect of ancestor; IEA electronic annotation

Genes annotated directly (1):
- PEMT (phosphatidylethanolamine N-methyltransferase): enables, IEA; IBA
